# MP_ABNORMAL_LUNG_EPITHELIUM_MORPHOLOGY

Organism: Mus musculus
Source: MSigDB 2026.2.Mm, Mammalian Phenotype Ontology

any structural anomaly of the epithelial layer of the lung

Members (104):
- Abca12 (ATP-binding cassette, sub-family A member 12)
- Abca3 (ATP-binding cassette, sub-family A member 3)
- Ace2 (angiotensin converting enzyme 2)
- Adam17 (a disintegrin and metallopeptidase domain 17)
- Adamtsl2 (ADAMTS-like 2)
- Adgrf5 (adhesion G protein-coupled receptor F5)
- Ank3 (ankyrin 3, epithelial)
- Ascl1 (achaete-scute family bHLH transcription factor 1)
- Atg101 (autophagy related 101)
- Atp23 (ATP23 metallopeptidase and ATP synthase assembly factor homolog)
- Bid (BH3 interacting domain death agonist)
- Bloc1s6 (biogenesis of lysosomal organelles complex-1, subunit 6, pallidin)
- Bmper (BMP-binding endothelial regulator)
- Cav1 (caveolin 1, caveolae protein)
- Cby1 (chibby family member 1, beta catenin antagonist)
- Ccn2 (cellular communication network factor 2)
- Cdkn2c (cyclin dependent kinase inhibitor 2C)
- Cebpa (CCAAT/enhancer binding protein alpha)
- Celsr1 (cadherin, EGF LAG seven-pass G-type receptor 1)
- Cited2 (Cbp/p300-interacting transactivator, with Glu/Asp-rich carboxy-terminal domain, 2)
- Clca1 (chloride channel accessory 1)
- Cldn18 (claudin 18)
- Copa (coatomer protein complex subunit alpha)
- Crb3 (crumbs family member 3)
- Crh (corticotropin releasing hormone)
- Cyp1a2 (cytochrome P450, family 1, subfamily a, polypeptide 2)
- Dhcr7 (7-dehydrocholesterol reductase)
- Dnaaf3 (dynein, axonemal assembly factor 3)
- Dpp4 (dipeptidylpeptidase 4)
- Egfr (epidermal growth factor receptor)
- Emb (embigin)
- Epas1 (endothelial PAS domain protein 1)
- Errfi1 (ERBB receptor feedback inhibitor 1)
- Fbn1 (fibrillin 1)
- Fras1 (Fraser extracellular matrix complex subunit 1)
- Fstl1 (follistatin-like 1)
- Gli2 (GLI-Kruppel family member GLI2)
- Golga2 (golgin A2)
- Gpr4 (G protein-coupled receptor 4)
- Grem1 (gremlin 1, DAN family BMP antagonist)
- Gyg1 (glycogenin 1)
- Hbegf (heparin-binding EGF-like growth factor)
- Hes1 (hes family bHLH transcription factor 1)
- Hgsnat (heparan-alpha-glucosaminide N-acetyltransferase)
- Hikeshi (heat shock protein nuclear import factor)
- Hnrnpa3 (heterogeneous nuclear ribonucleoprotein A3)
- Hopx (HOP homeobox)
- Hoxa5 (homeobox A5)
- Hps1 (HPS1, biogenesis of lysosomal organelles complex 3 subunit 1)
- Hpse (heparanase)
- Hsd11b1 (hydroxysteroid 11-beta dehydrogenase 1)
- Hspa5 (heat shock protein family A (Hsp70) member 5)
- Ifi27l2a (interferon, alpha-inducible protein 27 like 2A)
- Igf1 (insulin-like growth factor 1)
- Itga3 (integrin alpha 3)
- Lamp3 (lysosomal-associated membrane protein 3)
- Lhx4 (LIM homeobox protein 4)
- Lipa (lipase A, lysosomal acid type)
- Lmo7 (LIM domain only 7)
- Lox (lysyl oxidase)
- Lrrk2 (leucine-rich repeat kinase 2)
- Lyst (lysosomal trafficking regulator)
- Lyz2 (lysozyme 2)
- Mapk6 (mitogen-activated protein kinase 6)
- Mcrip1 (MAPK regulated corepressor interacting protein 1)
- Mmp14 (matrix metallopeptidase 14 (membrane-inserted))
- Nabp2 (nucleic acid binding protein 2)
- Ndst1 (N-deacetylase/N-sulfotransferase (heparan glucosaminyl) 1)
- Nedd4l (neural precursor cell expressed, developmentally down-regulated gene 4-like)
- Neurod1 (neurogenic differentiation 1)
- Nfib (nuclear factor I/B)
- Nkx2-1 (NK2 homeobox 1)
- Nkx2-9 (NK2 homeobox 9)
- Nos3 (nitric oxide synthase 3, endothelial cell)
- Npc1 (NPC intracellular cholesterol transporter 1)
- Npc2 (NPC intracellular cholesterol transporter 2)
- Nr3c1 (nuclear receptor subfamily 3, group C, member 1)
- Nubp1 (nucleotide binding protein 1)
- Pam (peptidylglycine alpha-amidating monooxygenase)
- Pdpn (podoplanin)
- Phip (pleckstrin homology domain interacting protein)
- Prdx6 (peroxiredoxin 6)
- Ptges3 (prostaglandin E synthase 3)
- Pthlh (parathyroid hormone-like peptide)
- Pura (purine rich element binding protein A)
- Rab38 (RAB38, member RAS oncogene family)
- Rcn3 (reticulocalbin 3, EF-hand calcium binding domain)
- Robo1 (roundabout guidance receptor 1)
- Runx3 (runt related transcription factor 3)
- Sftpb (surfactant associated protein B)
- Sftpc (surfactant associated protein C)
- Sftpd (surfactant associated protein D)
- Snx5 (sorting nexin 5)
- Spag17 (sperm associated antigen 17)
- Tab1 (TGF-beta activated kinase 1/MAP3K7 binding protein 1)
- Tcf21 (transcription factor 21)
- Tgfb3 (transforming growth factor, beta 3)
- Thbs1 (thrombospondin 1)
- Tmem38b (transmembrane protein 38B)
- Trip11 (thyroid hormone receptor interactor 11)
- Trps1 (transcriptional repressor GATA binding 1)
- Vangl2 (VANGL planar cell polarity 2)
- Wfdc2 (WAP four-disulfide core domain 2)
- Wnt7b (WNT family member 7B)

Exact source: MP:0006382
